Organism: Macaca mulatta
Source: Gene Ontology annotations
Aspect: biological process
Evidence codes: IEA electronic annotation

Genes annotated directly: involved in, IEA (6):
- SLC12A5 (solute carrier family 12 member 5)
- CAMK2A (calcium/calmodulin dependent protein kinase II alpha)
- SRGAP2 (SLIT-ROBO Rho GTPase activating protein 2)
- EPHB3 (EPH receptor B3)
- EPHB1 (EPH receptor B1)
- EPHB2 (EPH receptor B2)

Further genes annotated to more specific terms (9):
CDC42 CTNND2 DLG4 DOCK10 SHANK1 SHANK3 WASL WNT7A ZNF365

GO term: dendritic spine development
The process whose specific outcome is the progression of the dendritic spine over time, from its formation to the mature structure. A dendritic spine is a protrusion from a dendrite and a specialized subcellular compartment involved in synaptic transmission.
Identifier: GO:0060996
Parent terms: is a anatomical structure development; part of dendrite development
Child terms with annotated genes: dendritic spine morphogenesis (11)
